Organism: Homo sapiens
Source: Harmonizome dataset PFOCR Pathway Figure Associations 2024
Set type: pathway
Association: protein-pathway associations extracted from figures in published literature
Measurement: association by literature curation

Genes (9):
LGMN, GPX4, HSPA8, SMPD1, SLC7A11, MTOR, CKB, TAX1BP1, LAMP2

Gene set: PMC11210914__F7
CMA- or TAX1BP1-mediated GPX4 degradation in ferroptosis (Pathway Figure Optical Character Recognition, )
Study: PMC11210914
Link: https://pfocr.wikipathways.org/figures/PMC11210914__F7.html
